Cell type: Retinal pigment epithelial cell, Eye
Species: Homo sapiens
Database: CellMarker 2.0
Cell Ontology: CL:0002586
Papers: Transcriptomic Profiling of Human Pluripotent Stem Cell-derived Retinal pigment epithelium cell over Time. Genomics, proteomics & bioinformatics 2020 (PMID 33307245) | Multi-species single-cell transcriptomic analysis of ocular compartment regulons. Nature communications 2021 (PMID 34584087)
Tissue: Eye
Condition: normal

Marker genes (19):
- BEST1 (bestrophin 1): experiment (PMID 33307245, 34584087)
- CRABP1 (cellular retinoic acid binding protein 1): experiment (PMID 33307245)
- CRYAB (crystallin alpha B): experiment (PMID 33307245)
- CST3 (cystatin C): experiment (PMID 33307245)
- CSTV: experiment (PMID 33307245)
- ENPP2 (ectonucleotide pyrophosphatase/phosphodiesterase 2): experiment (PMID 33307245)
- HNRNPH1 (heterogeneous nuclear ribonucleoprotein H1): experiment (PMID 33307245)
- PLTP (phospholipid transfer protein): experiment (PMID 33307245)
- PMEL (premelanosome protein): experiment (PMID 33307245)
- RBP1 (retinol binding protein 1): experiment (PMID 33307245)
- RGR (retinal G protein coupled receptor): experiment (PMID 33307245)
- RLBP1 (retinaldehyde binding protein 1): experiment (PMID 33307245)
- RPE65 (retinoid isomerohydrolase RPE65): experiment (PMID 33307245, 34584087)
- SERPINF1 (serpin family F member 1): experiment (PMID 33307245)
- TIMP3 (TIMP metallopeptidase inhibitor 3): experiment (PMID 33307245)
- TTR (transthyretin): experiment (PMID 33307245)
- TYR (tyrosinase): experiment (PMID 33307245)
- TYRP1 (tyrosinase related protein 1): experiment (PMID 33307245)
- VEGFA (vascular endothelial growth factor A): experiment (PMID 33307245)
